Kdm4a (lysine (K)-specific demethylase 4A)
Mus musculus, ChIP-Atlas target genes

Method: ChIP-seq peaks within 1 kb of the transcription start site, averaged over public experiments; at most 1,000 genes are listed

Genes ranked by mean peak score (998):
Oasl1, Sspn, Asmt, Vmn2r4, Mtx3, Sfi1, Prdm15, E2f6, Hspbp1, Tdrkh, Ptpdc1, Crebzf, Sh3bgrl2, Tmem267, Itgb3bp, Efcab7, Med31, 4930563E22Rik, Hjurp, A730008H23Rik, Ift56, Mkrn3, Neto2, Zpbp, Kbtbd6,
Atp7b, Alg11, Pogk, Tasor2, Rps29, Nhlrc1, Tsnax, Nagpa, Micu2, Slc2a13, Cox10, Slc25a26, Dctn6, Actr3b, Zfp385b, Fnip2, Zdhhc6, Vti1a, Zfp938, Unc5d, Dhx40, Nr3c1, Rfx6, Pfn2, Zdhhc23,
Alkbh3, Mfsd1, B3glct, Lrriq3, Fpgt, Pde8a, Zbtb40, Ap1s3, Lpcat2, Gpr158, Stpg2, Ndufb3, Hycc2, Chchd6, Xkr6, Map7, Eid1, Prkcb, Cbln1, Zkscan2, Tpgs2, Thg1l, AW554918, Pdzrn3, Sbf2,
Tusc3, Hdac2, 4930453N24Rik, Lars2, Rgmb, Adora2a, Nbea, Hoxd1, Elovl2, Zfp518a, Wdr75, Tcf24, Rasd2, BC024063, Serf1, Mrpl21, Ighmbp2, Nrg1, Serinc5, Nicol1, Tigd5, Slc22a21, Inpp5f, Eef1d, Supt7l,
Slc4a1ap, Tm2d1, Focad, Per3, Chn1, St3gal5, Cmss1, Cyth3, Slc7a2, Ciart, Ivns1abp, Cldn23, Cdc14b, Galnt3, Pfn4, Zscan18, Foxp2, Unc13b, Per2, Map10, Cacnb2, Usp31, Prkn, Pacrg, Pgap3,
Fam8a1, Boll, Naxd, Dclre1c, Zmym6, Obi1, Fzd3, Arhgap29, Zfp248, Ret, Zfp846, Dscc1, Vps35l, Igfbp3, H2-M3, Slc24a3, Kcnd3, Eif5a2, Cfdp1, Rbm46, Macrod2, Aip, Plk2, Zfp781b, Gm3055,
Trio, Rnf150, Rflnb, Hace1, Zfp94, Zfp101, Gabrb1, Gabra4, Eps8, Sap130, Rasa3, Fam89a, Elmod2, Ccdc158, Stag3, Gpc2, Gm11837, Akap11, Tmem254, Rmdn1, Txndc16, Gpr137c, Fam78b, Cc2d1a, Brme1,
Zhx1, Pik3c2a, Lca5l, Gpr150, Prkar2b, Ddx43, Ddx4, Tmem181a, Rassf8, Bspry, Bloc1s6, Shq1, Cops7a, Polr3d, Urb1, Commd2, Zranb1, Rexo4, Jph1, H2-Q4, Zhx3, Wwox, Cmtr2, Mpzl3, Intu,
Cstf2t, Nkapl, Fam184a, Zfp804a, Cpeb1, Prmt2, Nfix, Mdh1b, Fastkd2, Ccdc85c, Adsl, Acss2, Tbc1d12, Ptprn2, Slc68a2, Commd9, Cdr2, Ccdc91, Bmp8a, Tmem64, Snx25, Rad50, Otud7a, Med27, Kmt2a,
Irak1bp1, Mrpl3, Parp12, Fer, Pramel12, Cep41, Trim44, Pcbp3, Pacc1, Jcad, Btg3, Abtb2, Trpc1, Plpbp, Zfp329, Pak1, Coprs, Abi2, Zfp287, Smim10l1, Smc1b, Rnf217, Myo6, Gnaz, Epb41l5,
Eea1, Atf7ip, Rhobtb3, Foxd2, Cfap36, Ugt8a, Pus7l, Irak4, Cdc42ep3, Plcl1, Ctnna3, Zfp821, Mvk, Mmab, Smc5, Parp11, Golim4, Glcci1, Kctd1, Dlgap2, Cog7, Pgcka1, Ccdc174, Scai, Plk1,
Mtx2, Slc25a15, Zfp964, Slc9d1, Pi4k2b, Otud1, Kif21a, Dcun1d2, Cyp2u1, Ppp4r4, Usf1, Ubtd2, Uba5, Tyw3, Dux, Cryz, Agfg2, Acad11, Wdr11, Ptpre, Map3k9, Efr3a, Rgs2, Gtf2f2, Clcn4,
Usp15, Snx16, Rfx3, Ndufa9, Gm3411, Adamts17, Saraf, Laptm4b, Cadps2, Zkscan7, Plxdc2, Pemt, Hoxa4, Galc, Errfi1, Dusp2, Ccdc112, Slc6a17, Sh3gl3, Nicn1, Mettl13, Usp3, Rttn, Mettl9, Immp1l,
Gpatch3, Elp4, Tdrd5, Phc2, Mns1, Megf6, Ercc6, Trp53rka, Ric3, Qsox1, Plcl2, Kl, Gar1, Dctd, Cops4, Zswim6, Ttc27, Trank1, Tmem68, Tmem184c, Tgs1, Tent5d, Slc35f4, Rundc3b, Rtl6,
Chmp1b2, Srrm4, Sorbs2, Sim1, Eif1b, Cracdl, Cadm2, Wnt9b, Slc35b3, Rasl11b, Ptprz1, En2, Rad54l2, Mfsd6, Lrrn1, Lrrc1, Ahcyl2, Sfmbt1, Rasef, Necab2, Fam161b, Coq6, Kdm3a, Hspa4l, Cyp46a1,
Crhr2, Zfp677, Ppp1r3e, Nme7, Hdgfl3, Gabra2, Blzf1, Actn2, Zdhhc2, Pyurf, Dtx4, Cacna2d1, Acyp2, Skic3, Cfap69, Meiosin, Bdnf, Arsk, Acvr1c, Ube2j2, Susd1, Sox30, Mapre2, Lyrm2, Khdrbs2,
Kbtbd13, Ggh, B3galt1, Als2, Ppp1r12b, Mapkbp1, Lztfl1, Tbc1d4, Rufy3, Reln, Pcid2, Mks1, Kif3c, Hook1, Gfm1, Dab2, Cul4a, Crhbp, Vamp9, Tex12, Srgap1, Nrxn1, Mgat4a, Mettl25, Kif5c,
Igf2r, Ccdc59, Boc, Arhgef7, Umad1, Ttc21b, Stard3, Spata7, Rpa3, Mast2, Ext1, Dusp8, 6430548M08Rik, Ube3b, Phyhipl, Mrps31, Kctd10, Fgf12, Ap1g1, Agbl3, Slc25a42, Poc1b, Galnt4, Ctif, Selenof,
Klrg2, Ica1, Hs2st1, Fa2h, Cacnb4, Bmp8b, Wrnip1, Stx18, Megf9, Klhl22, Kcnmb4, Tram1l1, Taf9, Rad17, Plxna1, Mtmr10, Cry1, C9orf72, Ak6, Ahr, Tsen15, Pllp, Klhdc8b, Exd1, Chp1,
Ccdc71, Wscd1, Wnt5b, Rap2a, Rab39a, Csgalnact1, Ahi1, Tanc2, Spty2d1, Mettl18, Heatr3, Cacna1d, BC055324, 9430038I01Rik, Zswim5, Zfyve16, Sugct, Rasgrf2, Mplkip, Magohb, Fam174b, Clpb, Arnt2, Aopep, Ankrd13c,
Acot1, Dnaaf9, Satb1, Plod2, Lonp2, Gfra4, Tdrd7, Sntb1, Elavl4, Cr1l, Cacna1b, Tmem158, Msrb3, Cotl1, Cfap54, A430005L14Rik, Znrf3, Zfp956, Thap11, Susd4, Plpp2, Plcg1, Mterf1a, Hcfc2, Vat1l,
Tspan18, Tmem128, Kcng3, Hunk, Zfp978, Usp47, Smarca5, Otulinl, Matn2, Ifit2, Dennd11, Cplx1, Zfp11, Exosc3, Eps15, Ndufaf1, Hcn1, Fam171a2, Crybg3, Cobll1, Adissp, Txnrd3, Plcb1, Pgap4, Osbpl6,
Garem1, Clstn2, Cacna1c, Ak5, Spmip4, Zcwpw1, Mcidas, Gpr155, Foxo1, Dok6, Cttnbp2, Batf3, Zranb2, Zfp800, Zcchc4, Tmem109, Sumf1, Kctd12, Hey1, Gpr88, Cyld, Cntln, Cdc25c, 2900026A02Rik, Vash2,
Txnl4b, Trabd2b, Tgfa, Tesmin, Pus3, Lancl1, Dnah9, Dhx38, Dgki, Ddx25, Arhgap20, Adamts18, Zfp786, Wdr31, Tc2n, Reck, Mterf1b, Frmd3, Dbn1, Bambi, Alk, Tmem163, Tdrd1, Sec11c, Mcc,
Heatr6, Fbn1, Adamts20, Zfp791, Tnfrsf11a, Mpdz, Mfap3l, Kctd9, Ehd3, Cdca2, Aldh1a2, 2310022B05Rik, Zfp418, Unc80, Neurl1b, Klf14, Fyn, Fbxo15, Commd10, Zfp382, Zc3h12b, Tnfaip3, Tmem86a, Snrnp25, Sh3rf3,
Ptger3, Plxnd1, Nubpl, Gab2, Etfbkmt, Cstf1, Chrna5, Casd1, Aurka, Taco1, Rgs7, Proser2, Pik3c3, Pex2, Mapk7, Lrrc49, Lrguk, Zfp709, Tada1, Srsf11, Rapgef5, Nkd1, Lrrc40, Ino80, Il17ra,
Gan, Shisa3, Prss12, Ppp1r14c, Nt5c2, Ldah, Ina, Gpr176, Fgfrl1, Epb41l3, Ca7, Aph1c, Zcwpw2, Synm, Prok2, Hemk2, Gja3, Azi2, Zbtb21, Ppp2r1b, Ogfod2, Mcph1, Lrig1, Insm2, Hs3st2,
Foxred2, Dpy19l3, Daglb, Chordc1, Angel1, Aff3, Usp25, Trpc3, Trmt9b, Cdc50b, Stx16, Sel1l, Paqr9, Nkain2, Nanos1, Dusp23, Dgat2, Arhgef10, Vps16, Suclg2, Rap1gds1, Pxdc1, Pced1a, Etfdh, Cyp51,
4930579G24Rik, Upf3a, Ugp2, Syce2, Stk31, Robo1, Plppr5, Naxe, Metap1d, Kitl, Champ1, Ybx2, Sgk3, Polr3k, Oxct2a, Me3, Fam237b, Fzd9, Fzd1, Crybg1, Cdip1, Arhgap33, Zfp276, Vps9d1, Tes,
Rsad1, Pus10, Ptpn13, Kcnb2, Ece1, Ddx10, Adcy7, Zfp711, Wbp2nl, Ufsp2, Ttc14, Trim62, Tmod2, Tlcd4, Spopl, Rin3, Rasgef1c, Psmf1, Pnma2, Nkx2-4, Ndufs7, Lsr, Kcnq5, Hmga2, Hfm1,
Fam187b, Dpysl2, Bend7, Cfap96, Slc16a10, Rps6kc1, Ptpro, Prkch, Pex5l, Iftap, Cdk8, Rnls, Rasal2, Pcdh9, Nkx3-1, Mycbpap, Mei4, Map3k5, Jazf1, Dhx36, Cdh8, Zscan12, Wdr36, Unc79, Tbc1d30,
Rnf144a, Nppc, Mrpl19, Lpl, Kcnd2, Grb10, Foxd4, Dlk1, Cep162, Casp7, Alcam, Sema6b, Rprm, Rbm48, Rbm11, Ptpn21, Pex1, Grin1, Gpc5, Gm3636, Elovl4, Arl8b, Acsf3, A930018P22Rik, Tyw5,
Tulp4, Top1mt, Slc26a4, Ndufb5, Mrpl47, Maip1, Hs6st3, Garin5a, Emc10, Dock3, Ada, 1700030J22Rik, Spring1, Sel1l3, Rnft2, Myef2, App, Vopp1, Trappc10, Taf7l, Snrpd3, Ptger4, Pcsk5, Ndufaf4, Mycbp2,
Kcnj4, Kbtbd7, Gucd1, Fem1al, Cenpb, Arhgap26, Wdfy1, Ube3d, Tafa5, Slc30a4, Sgcb, Prkra, Prdm9, Nmt2, Map3k21, Map1lc3a, Fam43b, Fam124a, Dffb, Chn2, Cfap299, Cep104, Btbd3, Brinp2, Agk,
Spata33, Slc35f1, Sh2d5, Setmar, Rhobtb1, Lrfn2, Ikzf1, Ggact, Duoxa1, Chmp1a, A930033H14Rik, Zkscan16, Tomm70a, Tmem229a, Tmem135, Sstr4, Sned1, Rnf6, Plxnc1, Nsun3, Met, Lrrc4c, Kctd8, Irf8, Fzd4,
Fam174a, Clcn3, Uqcc2, Slc35f5, Selenos, Prickle1, Nin, Nab1, Mmp15, Kif3a, Gng12, Gnai1, Gm3500, Gabrg3, Cpne8, Cln8, Cdc5l, Bhlhe22, Atp5mg, Zmpste24, Usp38, Tshz3, Stam2, Smpd2, Rabl2,
Pthlh, Ppil6, Ky, Igf1r, Herc3, Hand2, Fam181b, Ecpas, Dst, Creb5, Chsy1, Cds1, Bend6, Antxr1, Zfp472, Twist1, Trip4, Stk38l, Plcg2, Mkrn2, Mesp1, Med12l, Hip1, Hecw1, Exoc6b,
Cenpw, Ccdc28a, Slc33a1, Slc2a12, Sh3glb1, Rmnd5a, Pcgf5, Nrip3, Lclat1, Kcnh7, Gabrb3, Cox16, Cnih3, Bmyc, Stbd1, Pdlim7, Insm1, Gsto2, Gnao1, Foxc2, Drd2, Cpm, Aph1b, Zfp955b, Specc1,
Smpd1, Rgma, Ptpra, Prr5l, Negr1, Mtmr9, Mpzl1, Mgll, Lrrc7, Kcnc4, Ints12, Gstcd, Gns, Top6bl, Fitm2, Eml5, Cmtm8, Yae1d1, Tafa2, Selenoi, Rpia, Rab11fip3, Pomgnt2, Pacsin2, Nr2c1,
Ndn, Myo1b, Myo16, Moxd1, Kdm8, Kcnj10, Grid1, Fjx1, Fhdc1, Erich2, Ephb1, Cmtm4, Cbfa2t3, Bin3, Aif1l, Ube2g1, Trnt1, Tent5a, Stat1, Rnf130, Rhpn1, Recql, Ptpn5
